Disease: Ehlers-Danlos syndrome periodontal type 1
Species: Rattus norvegicus
Database: Alliance of Genome Resources disease annotations
Description: An Ehlers-Danlos syndrome that is characterized by an Ehlers-Danlos syndrome phenotype combined with severe periodontal inflammation and that has material basis in heterozygous mutation in the C1R gene on chromosome 12p13.
Identifier: DOID:0080986
Synonyms: C1R-RELATED CONDITION; EDS8; EDSPD1; EDS VIII; Ehlers-Danlos Syndrome, Periodontitis Type; Ehlers-Danlos Syndrome, Periodontosis Type
Parent terms: is a autosomal dominant disease; is a Ehlers-Danlos syndrome; is a periodontitis
Evidence codes: IEA electronic annotation

Associated genes (1):
- C1r (complement C1r): implicated via orthology, IEA based on C1R (Hsa)
